# G protein-coupled purinergic nucleotide receptor activity

Organism: Arabidopsis thaliana
Source: Gene Ontology annotations
Aspect: molecular function
Evidence codes: IGI genetic interaction

Combining with a purine nucleotide and transmitting the signal across the membrane by activating an associated G-protein; promotes the exchange of GDP for GTP on the alpha subunit of a heterotrimeric G-protein complex.

Genes annotated directly (1):
- AT3G45430 (Concanavalin A-like lectin protein kinase family protein): enables, IGI with LecRK-I.9 PMID:32345768

Identifier: GO:0045028
Synonyms: G protein coupled purinergic nucleotide receptor activity; G-protein coupled purinergic nucleotide receptor activity; purinergic nucleotide receptor activity, G protein coupled; purinergic nucleotide receptor activity, G-protein coupled
Parent terms: is a purinergic nucleotide receptor activity; is a G protein-coupled receptor activity
